# Mylaxen

Organism: Homo sapiens
Source: DSigDB
Evidence: approved drug, PubChem bioassay activity

Targets (1):
- ACHE (acetylcholinesterase (Yt blood group))
